Organism: Homo sapiens
Source: Harmonizome dataset Pathway Commons Protein-Protein Interactions
Set type: interacting protein
Association: protein-protein associations from low-throughput or high-throughput protein-protein interaction data
Measurement: association by data aggregation

Genes (852):
A2M, ABCF1, ABL1, ACACB, ACLY, ACTA2, ACTB, ACTG1, ACTN2, ACTN3, ACTR1A, AGO1, AGO3, AHNAK, AIMP1, AIMP2, AKAP8L, ALYREF, ANAPC10, ANKRD18A, ANP32A, ANP32B, ANXA2, AP3B1, API5,
ARCN1, ARL1, ARL8B, ARNT, ASF1A, ASF1B, ASH2L, ASPH, ATAD3A, ATP5F1A, ATP5F1C, ATP5F1D, ATP5PO, ATXN2L, AUH, AZU1, BACH1, BAG2, BANF1, BANK1, BCAS2, BCL7C, BCLAF1, BET1, BRIX1,
BYSL, C19orf53, C1orf35, C1QBP, C8orf33, CACNA1S, CAD, CALM1, CAMK2G, CAMSAP3, CAPRIN1, CAPZA1, CAPZB, CARM1, CAVIN1, CBL, CCAR1, CCDC59, CCT8, CD81, CDC23, CDC42, CDC5L, CDK1, CDK2,
CDK4, CELF1, CELF2, CENPE, CEP250, CEP55, CFL1, CHAF1A, CHCHD2, CHD3, CHERP, CHLSN, CHTF18, CIRBP, CKAP4, CKAP5, CLASP1, CLPX, CLTC, CMAS, CMSS1, CNBP, CNOT1, CNOT12, COA5,
COL17A1, COL1A1, COLGALT1, COX5B, CPM, CPSF1, CPSF2, CPSF6, CPSF7, CPT1A, CRYBG1, CSDE1, CSE1L, CSNK2A1, CSNK2A2, CSNK2B, CSTF1, CSTF2, CSTF3, CTNND1, CTPS1, CTSG, CUL2, DAP3, DARS1,
DAZAP1, DBR1, DCAF1, DDA1, DDX1, DDX17, DDX18, DDX21, DDX23, DDX3X, DDX47, DDX5, DDX50, DDX54, DDX56, DDX6, DES, DFFB, DHX15, DHX16, DHX30, DHX57, DHX9, DIS3, DKC1,
DNAJA2, DNAJB1, DNAJB5, DNAJB6, DNAJC9, DR1, DRAP1, DYNLL1, DYNLL2, ECH1, EEF1A1, EEF1A2, EEF1E1, EFTUD2, EHHADH, EIF2S1, EIF2S2, EIF2S3, EIF3A, EIF3B, EIF3C, EIF3CL, EIF3D, EIF3E, EIF3F,
EIF3G, EIF3H, EIF3I, EIF3K, EIF3L, EIF3M, EIF4B, EIF4EBP3, EIF4G1, EIF4H, EIF5B, ELAVL1, EMD, EMG1, ENO1, EP300, EP400, EPB41L1, EPRS1, ERH, ERI1, ESS2, EWSR1, EXOSC4, EXOSC5,
FAF1, FAM120A, FAM151B, FARSB, FASN, FASTKD2, FBL, FBXO6, FGFBP1, FIP1L1, FIS1, FLNC, FLYWCH1, FMR1, FN1, FNTA, FOXK1, FTSJ3, FUBP1, FUBP3, FUS, FXR1, G3BP1, G3BP2, GATAD2A,
GCN1, GEMIN5, GFAP, GIGYF1, GIPC1, GLUD1, GNL3, GNL3L, GOLGA4, GPATCH4, GPC4, GRPEL1, GRWD1, GSTP1, GTF2I, GTF3C3, GTPBP10, GTSE1, H1-0, H1-1, H1-10, H1-2, H1-4, H1-5, H1-6,
H2AC13, H2AJ, H2AX, H2BC12, H2BC15, H2BC21, H2BC5, H2BC7, H3C2, H4C6, HACD3, HADHA, HADHB, HAX1, HBA2, HDAC1, HDGF, HDLBP, HEXIM1, HEY1, HIKESHI, HMGA1, HMGB1, HMGB2, HMGB3,
HMMR, HNRNPA0, HNRNPA1, HNRNPA2B1, HNRNPA3, HNRNPAB, HNRNPC, HNRNPCL1, HNRNPD, HNRNPDL, HNRNPF, HNRNPH1, HNRNPH2, HNRNPH3, HNRNPK, HNRNPL, HNRNPM, HNRNPR, HNRNPU, HNRNPUL1, HNRNPUL2, HOXA9, HOXB9, HOXC8, HOXC9,
HP1BP3, HPSE, HSD17B4, HSP90AA1, HSP90AB1, HSPA1B, HSPA5, HSPA6, HSPA8, HSPA9, HSPB1, HSPD1, IARS1, ICAM1, IER3IP1, IFI16, IGF2BP2, IGF2BP3, IGSF8, ILF2, ILF3, IPO5, IQGAP1, IQGAP2, IRAK4,
ITCH, ITGA4, KARS1, KCTD12, KDM1A, KHDRBS1, KHSRP, KIF2A, KLF16, KPNA2, KPNB1, KRT17, KRT18, KRT5, KRT6C, KRT8, LAD1, LARP1, LARP4, LARS1, LDHA, LDHB, LENG1, LIG3, LIN7C,
LMNA, LMNB1, LRPPRC, LRRC59, LSG1, LSM14A, LSM2, LSM3, LSM6, LSM7, LYAR, LYZ, MAGED1, MAMDC2, MAP1A, MAP4, MAP7D2, MARCKS, MARK2, MARS1, MATR3, MAZ, MCM3, MCM4, MCM5,
MED1, MED30, MED8, MGME1, MICU1, MICU2, MKI67, MLF2, MNDA, MOGS, MOV10, MPG, MPO, MRPL11, MRPL12, MRPL15, MRPL17, MRPL38, MRPL40, MRPL48, MRPS12, MRPS14, MRPS18B, MRPS18C, MRPS2,
MRPS22, MRPS23, MRPS27, MRPS28, MRPS31, MRPS34, MRPS35, MRPS7, MRPS9, MSANTD4, MSH2, MSH3, MSX1, MTDH, MTREX, MYBBP1A, MYH10, MYH11, MYH13, MYH2, MYH3, MYH7, MYH9, MYL12A, MYL3,
MYL6, MYLK2, MZT2B, NAA38, NACA, NAP1L1, NARS2, NASP, NAT10, NCBP2, NCOR1, NEFM, NELFB, NIPSNAP1, NIPSNAP2, NOA1, NONO, NOP16, NOP2, NOP53, NOP56, NPM1, NQO2, NSUN2, NUCLEOLIN,
NUDT21, NUFIP2, NUP155, NUP50, NUP93, NUSAP1, NXF1, OBSL1, P4HA2, PABPC1, PABPN1, PARP1, PCBP1, PCBP2, PCCA, PCCB, PDCD6, PDCD7, PES1, PGGT1B, PKP3, PLEC, PLK1, PLOD1, PLOD3,
PLS3, PNKP, PNPLA6, POLB, POLD1, POLDIP2, POLDIP3, POLG, POLR1A, POLR1C, POLR1G, POLR2A, POLR2B, POLR2C, POLR2D, POLR2E, POLR2H, POLR2I, POLR3A, POLR3B, POLR3C, POLR3D, POLR3F, POLRMT, POU2F1,
PPIG, PPIL1, PPP1CA, PPP1CB, PPP1CC, PPP1R10, PRC1, PRKCA, PRKDC, PRMT1, PRPF19, PRPF3, PRPF31, PRPF4, PRPF6, PRPF8, PRRC2C, PSIP1, PSMB6, PSMC2, PSMD2, PSPC1, PTBP1, PTBP3, PTCD3,
PUF60, QARS, RAB10, RAB1A, RAB23, RAB8B, RABAC1, RAC3, RACK1, RAD21, RAD50, RAE1, RALY, RAN, RARS1, RARS2, RB1, RBBP4, RBFOX2, RBM14, RBM15, RBM19, RBM26, RBM27, RBM3,
RBM39, RBM42, RBMS1, RBMX, RCBTB1, RCC2, RCN1, RCN2, RECQL, REPIN1, RER1, RFC1, RFC2, RFC3, RFC4, RFC5, RNASE3, RNF2, RNPC3, RPA1, RPA2, RPA3, RPL10, RPL10A, RPL11,
RPL12, RPL13, RPL13A, RPL14, RPL17, RPL18, RPL18A, RPL19, RPL21, RPL22, RPL23, RPL23A, RPL24, RPL26, RPL27, RPL27A, RPL28, RPL29, RPL3, RPL30, RPL31, RPL32, RPL35, RPL35A, RPL36,
RPL36A, RPL37, RPL38, RPL4, RPL5, RPL6, RPL7, RPL7A, RPL8, RPLP0, RPLP2, RPRD1A, RPS10, RPS11, RPS12, RPS13, RPS14, RPS15A, RPS16, RPS17, RPS18, RPS19, RPS19BP1, RPS2, RPS20,
RPS23, RPS24, RPS25, RPS26, RPS27, RPS27L, RPS28, RPS29, RPS3, RPS3A, RPS4X, RPS5, RPS6, RPS7, RPS8, RPS9, RPSA, RRP12, RRP1B, RSL1D1, RTCB, RTRAF, RUVBL1, RUVBL2, S100A10,
S100A8, S1PR5, SACK1D, SACS, SAFB, SART1, SART3, SATB1, SEC13, SEC16A, SEC24B, SEC24C, SEPTIN7, SEPTIN9, SERBP1, SERPINE1, SET, SF3A1, SF3A3, SF3B1, SF3B2, SF3B3, SF3B4, SF3B5, SFPQ,
SGPL1, SHMT2, SIRT7, SKA3, SKIC3, SKIC8, SLC1A3, SLC25A4, SLC25A6, SLIRP, SMAD6, SMARCA5, SMARCAL1, SMARCB1, SMARCC1, SMURF2, SNAP29, SND1, SNRNP200, SNRNP35, SNRNP70, SNRPA, SNRPA1, SNRPB2, SNRPD1,
SNRPD2, SNRPD3, SNRPE, SNX3, SOX15, SPATS2L, SREK1, SRI, SRP14, SRP19, SRP9, SRPRB, SRRM2, SRSF1, SRSF11, SRSF2, SRSF3, SRSF4, SRSF5, SRSF6, SSB, SSBP1, SSRP1, STAU1, STRAP,
SUB1, SUMO1, SUMO3, SUPT16H, SUPT4H1, SYCP2, SYMPK, SYNCRIP, SYNE1, TAF15, TARDBP, TCEAL1, TDRD5, TERF2, TF, TFAM, TFB2M, TFCP2, TGIF2LY, THOC2, THRAP3, TIA1, TIAL1, TICAM2, TIMM44,
TIMM50, TMED1, TMED10, TMED2, TMED7, TMED9, TMEM109, TMEM214, TMPO, TNPO1, TNPO2, TNRC6B, TNRC6C, TOP1, TOPBP1, TOX4, TP53, TP63, TPM1, TRIM11, TRIM25, TRIM28, TRIM29, TRIM33, TRIP11,
TRMT112, TRMT6, TRMT61A, TSC2, TSLIG3A, TSLIG3B, TSR1, TTN, TUBA1A, TUBA1B, TUBA1C, TUBB, TUBB2A, TUBB4B, TUFM, TXN, U2AF1, U2AF2, U2SURP, UACA, UBA52, UBB, UBC, UBD, UBE2O,
UBR4, UBR5, UPF1, UPF2, USP10, USP11, USP34, USP39, USP42, USP7, USP9X, VASP, VAT1, VCAM1, VCP, VIM, WDR41, WDR48, WDR5, WDR77, WWP1, WWP2, XPA, XPO1, XPO5,
XPOT, XRCC1, XRCC5, XRCC6, XRN2, YBEY, YBX1, YBX3, YIPF1, YKT6, YWHAB, YWHAE, YWHAG, YWHAH, YWHAQ, YWHAZ, ZBTB4, ZC3H15, ZC3H4, ZC3HAV1, ZCCHC8, ZFP36, ZFP91, ZMAT5, ZNF676,
ZNF768, ZRANB2

Set: HIST1H1D
histone cluster 1, H1d. Histones are basic nuclear proteins responsible for nucleosome structure of the chromosomal fiber in eukaryotes. Two molecules of each of the four core histones (H2A, H2B, H3, and H4) form an octamer, around which approximately 146 bp of DNA is wrapped in repeating units, called nucleosomes. The linker histone, H1, interacts with linker DNA between nucleosomes and functions in the compaction of chromatin into higher order structures. This gene is intronless and encodes a member of the histone H1 family. Transcripts from this gene lack polyA tails but instead contain a palindromic termination element. This gene is found in the large histone gene cluster on chromosome 6. [provided by RefSeq, Jul 2008] (NCBI Entrez Gene Database, 3007)
Link: http://www.ncbi.nlm.nih.gov/gene/3007
